positive regulation of lipid biosynthetic process (GO:0046889)
Rattus norvegicus, miEAA, GO Annotations indirect mature

microRNAs (7):
- rno-miR-103-3p
- rno-miR-107-3p
- rno-miR-181a-5p
- rno-miR-19b-3p
- rno-miR-25-3p
- rno-miR-27a-3p
- rno-miR-290
